atypical teratoid rhabdoid tumor
Homo sapiens, Rat Genome Database disease ontology annotations

A brain cancer that is usually located in the brain, but can occur anywhere in the central nervous system.

Identifier: DOID:2129
Synonyms: ATRT; atypical teratoid/rhabdoid tumour; atypical teratoid tumor; rhabdoid tumor of the CNS; rhabdoid tumour of the CNS
Parent terms: is a brain cancer; is a teratoma; is a rhabdoid cancer
Evidence codes: IAGP association of genotype and phenotype; IEP expression pattern; ISS sequence or structural similarity

Genes annotated directly (4):
- GPC3 (glypican 3): IEP PMID:23530909
- SMARCB1 (SWI/SNF related BAF chromatin remodeling complex subunit B1): IAGP from ClinVar PMID:22797305; IAGP from ClinVar PMID:25741868; ISS from MouseDO
- TERT (telomerase reverse transcriptase): IAGP from ClinVar PMID:23348503
- NRAS (NRAS proto-oncogene, GTPase): IAGP from ClinVar PMID:10821536
